FUZ (Homo sapiens): relations recorded in MSigDB transcription factor motif sets

FUZ has its expression controlled by ELK1; FOXO3; FOXO4; MIF; RFX1; YY1.